Graft Occlusion, Vascular
Mus musculus, Rat Genome Database disease ontology annotations

Obstruction of flow in biological or prosthetic vascular grafts.

Identifier: DOID:9003230
Synonyms: GCAD; Graft Coronary Artery Disease; Graft Restenoses, Vascular; Vascular Graft Restenosis
Parent terms: is a Postoperative Complications
Evidence codes: IAGP association of genotype and phenotype; IEP expression pattern; ISO sequence orthology

Genes annotated directly (5):
- Hmox1 (heme oxygenase 1): IAGP PMID:12958201
- Mmp2 (matrix metallopeptidase 2): IEP PMID:20598569
- Egr1 (early growth response 1): treatment, ISO PMID:23586030
- Plau (plasminogen activator, urokinase): ISO from CTD PMID:10392865
- Nos3 (nitric oxide synthase 3, endothelial cell): susceptibility, ISO PMID:17365407
